MP:0004704 short vertebral column
Mus musculus, Enrichr library MGI Mammalian Phenotype 2017

Set type: genes associated with a phenotype

Genes (13):
Acan Chuk Col2a1 Dll3 Fgfr3 Fkbp8 Gnptab Mesp2 Npr2 Nsdhl Smarcal1 Tnfsf11 Wnt5a
